# meiotic sister chromatid cohesion, centromeric

Organism: Gallus gallus
Source: Gene Ontology annotations
Aspect: biological process
Evidence codes: IBA biological aspect of ancestor; IEA electronic annotation

The cell cycle process in which centromeres of sister chromatids are joined during meiosis.

Genes annotated directly (3):
- BUB1 (BUB1 mitotic checkpoint serine/threonine kinase): involved in, IBA
- BUB1B (BUB1 mitotic checkpoint serine/threonine kinase B): involved in, IBA
- MEIKIN (meiotic kinetochore factor): involved in, IEA; IBA

Identifier: GO:0051754
Synonyms: centromeric meiotic sister chromatin cohesion; meiotic sister chromatid cohesion at centromere; sister chromatid cohesion at centromere at meiosis I
Parent terms: is a meiotic sister chromatid cohesion; is a centromeric sister chromatid cohesion
